Organism: Homo sapiens
Source: Enrichr library Virus-Host PPI P-HIPSTer 2020
Set type: human proteins that interact, or are predicted to interact, with a virus or viral protein
Resource: http://phipster.org/

Genes (74):
- ATM (ATM serine/threonine kinase)
- BRCA1 (BRCA1 DNA repair associated)
- BTAF1 (B-TFIID TATA-box binding protein associated factor 1)
- CDK2 (cyclin dependent kinase 2)
- CHD7 (chromodomain helicase DNA binding protein 7)
- CHD9 (chromodomain helicase DNA binding protein 9)
- CSNK2A1 (casein kinase 2 alpha 1)
- DDX1 (DEAD-box helicase 1)
- DDX10 (DEAD-box helicase 10)
- DDX17 (DEAD-box helicase 17)
- DDX18 (DEAD-box helicase 18)
- DDX20 (DEAD-box helicase 20)
- DDX21 (DExD-box helicase 21)
- DDX23 (DEAD-box helicase 23)
- DDX25 (DEAD-box helicase 25)
- DDX27 (DEAD-box helicase 27)
- DDX28 (DEAD-box helicase 28)
- DDX31 (DEAD-box helicase 31)
- DDX39A (DExD-box helicase 39A)
- DDX39B (DExD-box helicase 39B)
- DDX3X (DEAD-box helicase 3 X-linked)
- DDX4 (DEAD-box helicase 4)
- DDX41 (DEAD-box helicase 41)
- DDX42 (DEAD-box helicase 42)
- DDX43 (DEAD-box helicase 43)
- DDX46 (DEAD-box helicase 46)
- DDX47 (DEAD-box helicase 47)
- DDX49 (DEAD-box helicase 49)
- DDX5 (DEAD-box helicase 5)
- DDX50 (DExD-box helicase 50)
- DDX51 (DEAD-box helicase 51)
- DDX52 (DExD-box helicase 52)
- DDX53 (DEAD-box helicase 53)
- DDX54 (DEAD-box helicase 54)
- DDX55 (DEAD-box helicase 55)
- DDX56 (DEAD-box helicase 56)
- DDX59 (DEAD-box helicase 59)
- DDX6 (DEAD-box helicase 6)
- DHX16 (DEAH-box helicase 16)
- DHX29 (DExH-box helicase 29)
- DHX30 (DExH-box helicase 30)
- DHX33 (DEAH-box helicase 33)
- DHX9 (DExH-box helicase 9)
- DICER1 (dicer 1, ribonuclease III)
- EIF4A1 (eukaryotic translation initiation factor 4A1)
- EIF4A2 (eukaryotic translation initiation factor 4A2)
- EIF4A3 (eukaryotic translation initiation factor 4A3)
- EIF4G3 (eukaryotic translation initiation factor 4 gamma 3)
- ELAVL1 (ELAV like RNA binding protein 1)
- EP400 (E1A binding protein p400)
- ERCC6 (ERCC excision repair 6, chromatin remodeling factor)
- GRB2 (growth factor receptor bound protein 2)
- HDGF (heparin binding growth factor)
- HLTF (helicase like transcription factor)
- MAGOH (mago homolog, exon junction complex subunit)
- NUP214 (nucleoporin 214)
- PDCD4 (programmed cell death 4)
- PKM (pyruvate kinase M1/2)
- RECQL4 (RecQ like helicase 4)
- RECQL5 (RecQ like helicase 5)
- SIRT1 (sirtuin 1)
- SMARCA4 (SWI/SNF related BAF chromatin remodeling complex subunit ATPase 4)
- SMARCA5 (SNF2 related chromatin remodeling ATPase 5)
- SRC (SRC proto-oncogene, non-receptor tyrosine kinase)
- STAT1 (signal transducer and activator of transcription 1)
- STAT3 (signal transducer and activator of transcription 3)
- TDRD12 (tudor domain containing 12)
- TTF2 (transcription termination factor 2)
- UBC (ubiquitin C)
- UBD (ubiquitin like modifier D)
- VCP (valosin containing protein)
- YWHAG (tyrosine 3-monooxygenase/tryptophan 5-monooxygenase activation protein gamma)
- YWHAQ (tyrosine 3-monooxygenase/tryptophan 5-monooxygenase activation protein theta)
- YWHAZ (tyrosine 3-monooxygenase/tryptophan 5-monooxygenase activation protein zeta)

Set: Yaba monkey tumor virus RNA helicase NPH-II
